GO term: arylamine N-acetyltransferase activity
Species: Xenopus laevis
Database: Gene Ontology annotations
Description: Catalysis of the reaction: acetyl-CoA + an arylamine = CoA + an N-acetylarylamine.
Identifier: GO:0004060
Parent terms: is a N-acetyltransferase activity
Aspect: molecular function
Evidence codes: IEA electronic annotation

Genes annotated directly (1):
- XB22062350.L (provisional ortholog of N-acetyltransferase 2 L homeolog): enables, IEA
